Set: fold
Species: Homo sapiens
Database: Harmonizome dataset GeneRIF Biological Term Annotations
Set type: biological term
Association: gene-biological term associations from literature-supported statements describing functions of genes
Measurement: association by literature curation

Genes (272):
ALKBH7, FLT3LG, PLA2G4A, FLNC, NGF, NFKB1, TP63, SCN1B, STIM2, SPON1, PGR, SRSF7, KRAS, FGF2, MYOF, OSM, MVP, TGFB1, ATP7A, KAT2B, GUCY2C, PIK3CA, FIS1, MMP2, BRCA1,
MGAM, PLK1, PAH, RECQL4, PITX1, THBS1, VEGFA, CA6, PPARGC1A, HNF1A-AS1, SUMF1, PRKDC, SF1, ALKBH3, NSMAF, PTGS2, MIR206, PLXNB1, BDNF, TNF, C9, TOP1, SFN, VPS29, PEX19,
LMNA, TAF9, COQ8A, HCFC1, PRPF8, MAPKAP1, DPF2, ATP12A, TIAL1, SMN2, DDB1, AURKC, ENTPD3, TAF6, CD2AP, MIR221, JTB, MVB12B, TTN, PRNP, DR1, DDX50, GFAP, ADAM33, MGLL,
DCD, LIF, CDH1, ATP4B, F5, LALBA, EIF4EBP2, ELN, AVIL, AURKB, NDUFA2, DYSF, TAF4B, NUP160, HP, IGFBP6, CCL5, ADPRS, MTHFR, DRD2, RAB9A, LARP6, APOH, IL1B, GLTP,
E2F1, IFNA1, GSTM2, ETFB, APOE, KISS1, KAT2A, ERO1A, GGH, RASSF1, CX3CL1, SSB, SLC2A1, MMP9, SH3PXD2A, ETFA, RNF111, ADAM9, NPPB, IL6, S100A2, SNCA, ULBP2, PSMD7, CRYGS,
EGLN1, PTPA, SRSF3, SLC2A2, TNFSF15, SNAI1, CLPX, CRYGD, EGFR, GLRX2, PCSK9, SULF1, SERPINE1, RIPK2, FKBP3, XCL1, CARD8, PRPF18, SEPTIN4, JAK2, RXFP2, TAF12, PHB1, MIA, SNX1,
ING5, ECE2, INSL3, LYZ, GUCY2D, GABRR1, ICAM1, USO1, MEST, RBX1, RAET1G, KPNB1, FMR1, LMAN2, AIP, CHD7, SLC2A3, NCALD, DNMT3A, KLRK1, MADCAM1, PTRH1, ASPA, TYW2, RANBP2,
RPL10, PSAP, PKM, ZNHIT2, CASR, ACD, HGF, F10, PPP1CC, DNMT3B, TMPRSS11E, VILL, NUDT6, GLMN, FBN1, SMARCC1, IBSP, LTA, PEX5, TRIM5, PIWIL1, UBTD2, DNASE2, PEX3, COX4I1,
COPG1, AP1G1, RIOK1, ACTR3, CDKN1A, STIM1, HOPX, RXFP1, CHRNA4, SMYD3, SELE, SPP1, GSTP1, CDA, MMP7, PPIB, NUDT21, IFNG, CCNK, LEP, CNTF, CYP1B1, IL10, HECTD1, HTT,
FYRD1, PHYHD1, WASL, CHI3L2, ZFP36, APOC2, COX4I2, CLPP, XBP1, LEAP2, THYN1, BDKRB2, POT1, REG4, CNR2, PEX14, PACSIN1, APOA1, EFNB2, CXCL1, CASP9, TP53, MMP1, SORT1, IQGAP1,
RLN2, TAB1, DCK, USP8, RNF41, RNLS, HFE, EIF4E, CHRNB2, PRKCI, FLVCR1, POFUT2, TGFB2, TST, PRPF40A, ACTR2, VCAM1, TYMP, SLC4A1, SPARC, SH3BGRL, GP1BA
